Organism: Mus musculus
Source: Mouse Genome Informatics, Mammalian Phenotype annotations of single-gene genotypes

Genes whose perturbation gives this phenotype (5):
- Ehhadh (enoyl-Coenzyme A, hydratase/3-hydroxyacyl Coenzyme A dehydrogenase): Ehhadh<tm1Jkr>/Ehhadh<tm1Jkr> PMID:10336479
- Nudt7 (nudix hydrolase 7): Nudt7<em1Ejj>/Nudt7<em1Ejj> PMID:30143643
- Pex11b (peroxisomal biogenesis factor 11 beta): Pex11b<tm1Sjg>/Pex11b<tm1Sjg> PMID:12024045
- Pex13 (peroxisomal biogenesis factor 13): Pex13<tm1.1Crne>/Pex13<tm1.1Crne> PMID:12897163
- Plekha5 (pleckstrin homology domain containing A5): Plekha5<Tg(AMH-cre)1Flor>/Plekha5<Tg(AMH-cre)1Flor> PMID:22829911

Phenotype: abnormal peroxisome physiology
any functional anomaly of the small organelle enclosed by a single membrane that contains peroxidases and other enzymes involved in a variety of metabolic processes including free radical detoxification, lipid catabolism and biosynthesis, and hydrogen peroxide metabolism
Identifier: MP:0020847
Synonyms: abnormal peroxisomal physiology; abnormal peroxisome vesicle physiology
Parent terms: is a abnormal intracellular organelle physiology
